Organism: Xenopus laevis
Source: Gene Ontology annotations
Aspect: molecular function
Evidence codes: IEA electronic annotation

Genes annotated directly (3):
- sphk1.L: enables, IEA
- sphk2.L: enables, IEA
- sphk2.S: enables, IEA

GO term: sphingosine kinase activity
Catalysis of the reaction: a sphingoid base + ATP = a sphingoid 1-phosphate + ADP + H+.
Identifier: GO:0008481
Parent terms: is a lipid kinase activity; is a phosphotransferase activity, alcohol group as acceptor
